Organism: Homo sapiens
Source: Harmonizome dataset TISSUES Curated Tissue Protein Expression Evidence Scores
Set type: tissue
Association: protein-tissue associations by integrating evidence from manual literature curation
Measurement: association by literature curation

Genes (29):
- NRG1 (neuregulin 1)
- SNRPG (small nuclear ribonucleoprotein polypeptide G)
- KCNK4 (potassium two pore domain channel subfamily K member 4)
- KALRN (kalirin RhoGEF kinase)
- BCOR (BCL6 corepressor)
- FICD (FIC domain protein adenylyltransferase)
- SLC43A2 (solute carrier family 43 member 2)
- RASGRP2 (RAS guanyl releasing protein 2)
- CHRNB2 (cholinergic receptor nicotinic beta 2 subunit)
- RASGRP1 (RAS guanyl releasing protein 1)
- ASIC2 (acid sensing ion channel subunit 2)
- CACNA1A (calcium voltage-gated channel subunit alpha1 A)
- UGT2A1 (UDP glucuronosyltransferase family 2 member A1 complex locus)
- CA10 (carbonic anhydrase 10 (inactive))
- HIPK2 (homeodomain interacting protein kinase 2)
- SNAP25 (synaptosome associated protein 25)
- HOMER1 (homer scaffold protein 1)
- PRPF40A (pre-mRNA processing factor 40A)
- GABARAP (GABA type A receptor-associated protein)
- HOMER2 (homer scaffold protein 2)
- FOXP2 (forkhead box P2)
- C9orf72 (C9orf72-SMCR8 complex subunit)
- HTT (huntingtin)
- CELF6 (CUGBP Elav-like family member 6)
- GABARAPL2 (GABA type A receptor associated protein like 2)
- PRKCZ (protein kinase C zeta)
- SETD2 (SET domain containing 2, histone lysine methyltransferase)
- PKP4 (plakophilin 4)
- PARP3 (poly(ADP-ribose) polymerase family member 3)

Set: frontal lobe
Front part of the brain, involved in planning, organizing, problem solving, selective attention, personality and a variety of higher cognitive functions including behavior and emotions. (BRENDA Tissue and Enzyme Source Ontology, BTO_0000484)
